Organism: Homo sapiens
Source: PathWhiz, Enrichment Map gene sets

Genes (4):
DRD1 PRKACB GNAS ADCY2

Pathway: Dopamine Activation of Neurological Reward System
Identifier: PW000440
